Organism: Homo sapiens
Source: Enrichr library Rummagene transcription factors
Set type: gene sets mined from supplementary tables of open-access papers
Resource: https://rummagene.com/

Genes (51):
ABI3, ACSF2, B4GALNT2, CACNA1G, CALCOCO2, CBX1, CDK5RAP3, CHAD, DLX3, DLX4, EME1, FAM117A, GNGT2, HOXB1, HOXB13, HOXB3, HOXB4, HOXB5, HOXB6, HOXB8, HOXB9, IGF2BP1, ITGA3, KAT7, LRRC46,
LRRC59, MRPL10, MYCBPAP, NFE2L1, NXPH3, OSBPL7, PDK2, PHOSPHO1, PNPO, PRR15L, RSAD1, SAMD14, SCRN2, SGCA, SKAP1, SNX11, SP2, SP6, SPATA20, SPOP, TAC4, TMEM92, TTLL6, UBE2Z, XYLT2,
ZNF652

Gene list: PMC7825356-8844261.f3.docx-148-TBX21 TBX21
Study: PMC7825356
